Gene set: Blindness, Cortical
Species: Homo sapiens
Database: Harmonizome dataset CTD Gene-Disease Associations
Link: http://ctdbase.org/detail.go?type=disease&acc=MESH:D019575
Set type: disease
Association: gene-disease associations by manual literature curation
Measurement: association by literature curation

Genes (136):
BAX MYC NGF SOD2 BIRC2 BCL2 ABCB1 CASP3 NFKBIA TP53 EDN1 VEGFA AKT1 PPP1R15A CCL2 CXCL8 TNF HMOX1 CAT BIRC3 NOS2 JUN IFNG CASP9 CSF2
NBN BCL2L1 SOD1 RELA EDNRB SPP1 MGMT ID2 CD44 HSPA5 TGFB1 VCAM1 CP TYMP REN VWF RBM17 EGR1 FAS HERPUD1 PARP1 CAPN2 MPO PTGS2 DDIT3
CLU FASLG IL4 CEBPB ALDH1A1 CYP3A4 FOS CDH1 MAPK1 IL6 DPYD NFKB1 NFATC4 PRLR TUBG1 ATF3 GSTP1 EDN2 GADD45G PRNP ICAM1 BDNF CCL20 ABCC1 TNFAIP3
NFE2L2 CASP6 FANCG GSK3B CASP8 RRM2 BIRC5 CCNB2 SRGN BRCA1 TP53INP1 SELE ZFP36L2 TPD52L1 XBP1 ERBB2 ABCC2 MT1G DDIT4 FOSL1 TNFRSF10B PRKCD STAT6 PTPN11 SLC22A4
SYNCRIP IL1B MAP2K3 THADA REL FGF21 IL15 ITGAV MAPK3 RASSF1 CDKN1A DDX23 NOS3 SLC29A1 MMP1 CCN2 PRC1 KPNA2 LTA BMP7 SNAI1 GLRX TOP2A PLAT NFKB2
ABCC3 NEDD9 HMMR PDIA4 MAPK8 RELB VIM XDH FGF2 BCL6 MAP3K1
